microRNA set: glutamate metabolic process
Species: Homo sapiens
Database: miEAA, miRPathDB GO Biological process mature

microRNAs (1):
- hsa-miR-433-5p
